ZNF12 (zinc finger protein 12)
Homo sapiens, ChEA3 tissue library, heart

Content: genes co-expressed with the factor in samples of this tissue

Co-expressed genes (300):
RBAK, SMAD5, VPS54, ATF2, SIKE1, ELMOD2, ZDHHC17, ZFYVE16, PJA2, ZNF615, CMTR2, CCNT2, MAP3K2, ZNF33A, LRRC40, ZNF432, CAPN7, SEPSECS, RLF, ARHGAP12, AP5M1, ATP11B, TMEM106B, NBN, PTAR1,
MAPK8, SWT1, MLH3, ZNF776, SCAF11, ZBTB41, PANK3, CGGBP1, ZNF654, ZNF510, IFT88, IREB2, MORC3, ZNF449, PIBF1, STAG1, ZNF84, ZBTB44, NEK1, ZNF770, SNX13, SUZ12, MKLN1, ZBTB6, ZNF644,
ARFGEF1, EFCAB7, IBTK, PDIK1L, NUFIP2, PIK3CA, ZNF501, YOD1, ZBTB1, TOP2B, ESCO1, KIAA1143, AASDH, KLF12, EXOC5, MAP3K7, FAM135A, ITCH, ZNF594, ZMYM5, THUMPD1, ZNF518B, PPP4R3A, OXR1, LMBR1,
MANEA, CFAP418, UFL1, ATL2, CASD1, SF3B1, LRPPRC, NADK2, PIK3R4, FEM1B, ZNF614, DZIP3, KRIT1, ZFR, PKN2, THAP12, LTN1, TRPC1, SEPTIN10, MAN1A2, ZNF14, ZNF606, WDR48, AGGF1, TASOR,
BBS10, NHLRC3, MIB1, RBM27, POLR2B, SPATA7, ZBTB26, OSBPL8, CEP57, PALS1, SP4, ELF2, LZIC, ICE2, ZNF480, EPC2, LANCL1, RNF19A, NBAS, SAMTOR, NUDT21, ANGEL2, KMT5B, VPS35, TRAPPC8,
KBTBD2, FPGT, PURB, ZNF17, LRP6, NPHP3, ULK2, ZNF329, MIER3, PEX13, CSRNP3, SLC30A6, SLK, NAA35, UBXN7, ETNK1, MOB1B, KBTBD7, ETAA1, CUL5, HLTF, MED23, YIPF6, LNPK, KIAA1586,
STAM2, ZHX1, ARL5B, CPNE3, ATF7IP, TBC1D12, AEBP2, CCDC88A, RSBN1, XIAP, ZNF254, ZNF354C, NUP58, GUF1, ZNF548, ZFX, NEDD1, BMPR1A, DCLRE1A, ZBTB33, SRBD1, ICE1, DOP1A, APC, KLHL9,
ZNF836, ZNF823, FCHO2, INTS2, ARL14EP, COG3, APPBP2, MIA3, MAP4K3, ERCC6L2, MSANTD4, ZNF627, CAMSAP2, ARL6, ARHGAP5, IPO7, ATE1, KCTD3, ZNF542P, HECTD1, UBR1, ZFP37, DENND4C, FNIP1, MALT1,
ZMYM1, ZCCHC4, STYX, EXOC1, FOXN2, ZBED8L, ZNF451, PMS1, WDR5B, SAXO6, FANCL, CDK19, TRMT11, SETDB2, GPBP1, ZNF304, WDR35, SMC5, JMY, RYK, ZNF616, PDS5B, FAN1, SETX, LRRC58,
BBX, AGPS, MARCHF6, ZNF420, HSDL1, EEIG2, ZSCAN12, TTC21B, TMEM170B, U2SURP, CRNKL1, GCFC2, STT3B, MTMR9, ARMC8, RCBTB1, PRPF39, JMJD1C, TRNT1, BDP1, ERI2, ZBTB10, ABHD13, TXNDC16, ZNF426,
TPP2, KLHL15, GPATCH2, ACTR8, MINDY3, CEP162, RP11-437B10.1, ZMYM4, BLTP3B, CEP290, TRPM7, AKAP11, ZFYVE9, DESI2, USP1, HECTD2, C9orf72, KRABD5, ANKRD26, TBL1XR1, ZNF138, TRIM23, PRMT3, SOCS4, CENPC,
PIK3C3, SEC24B, LYSMD3, NSD3, ZFP82, USP8, RAP2A, SPIN1, ZNF197, SECISBP2L, IKZF2, GPALPP1, TOMM70, EIF2A, ANKMY2, ZNF180, MFAP3, LNX2, ARMCX5, ZFP62, FBXO34, CEP192, GPSM2, GNPDA2, GOPC
